# Charcot-Marie-Tooth disease dominant intermediate C

Organism: Caenorhabditis elegans
Source: Alliance of Genome Resources disease annotations
Evidence codes: IEA electronic annotation

A Charcot-Marie-Tooth disease intermediate type that has material basis in heterozygous mutation in the YARS gene on chromosome 1p35.

Associated genes (1):
- yars-1 (Tyrosine--tRNA ligase): implicated via orthology, IEA based on YARS1 (Hsa), Yars1 (Mmu)

Identifier: DOID:0110199
Synonyms: autosomal dominant intermediate Charcot-Marie-Tooth disease type C; Charcot-Marie-Tooth neuropathy, dominant intermediate C; CMTDIC; DI-CMTC
Parent terms: is a Charcot-Marie-Tooth disease intermediate type; is a autosomal dominant disease
